Organism: Sus scrofa
Source: Gene Ontology annotations
Aspect: biological process
Evidence codes: IEA electronic annotation

Genes annotated directly: involved in, IEA (4):
- RDH10 (retinol dehydrogenase 10)
- RAB11FIP1 (RAB11 family interacting protein 1)
- RAPGEF4 (Rap guanine nucleotide exchange factor 4)
- RAB11FIP5 (RAB11 family interacting protein 5)

Further genes annotated to more specific terms (280):
PTPRN CYP11B1 PRL VAMP7 SERPINA7 CCKAR RBP4 PCSK6 RBP1 RAB11FIP2 SRRM3 LOC100515049 ZBED6 CPLX1 DHRS7 SDR9C7 DOC2B TCF7L2 PASK TUBB1 CYP2W1 SLC9B2 ADH4 CHGA PCSK2
INHBA LOC403333 MAFA RDH11 ALDH1A2 DUOX2 RDH14 BMP6 MLXIPL DIO1 FAM3B GPER1 DIO2 PCSK1 RAB11FIP3 SRD5A2 PNLIP STAT5B HTR2C A0A287APX3 VAMP8 DIO3 INHBB CACNG4 SPP1
TFAP2B GRP CPQ CYP19A1 CELA2 SULT1B1 ARRB1 RDH12 HADH INHA BRSK2 DGAT2 SLC5A5 BMP2 FURIN HSD17B6 PAPSS2 SLC18A2 DGAT1 SLC16A2 RAB3A NR1D1 DGKQ C2CD2L EXOC3L1
CYP1B1 PTPRN2 CYP2D6 EDNRB LRAT GHRL HSD3B1 SOX4 LOC110258194 PNPLA4 AKR1C3 TG AWAT2 SYT7 CYP19A2 IL6 STXBP4 SLCO4A1 POMC LOC100512656 SLC17A4 BLK SLC16A10 CYP11A1 HNF4A
HSD17B3 NPVF CACNA1H IYD IL1B STC2 ADCY8 FSHB PDX1 SRD5A1 MTNR1B STX4 NKX3-1 SLC26A7 STAR IRS1 CYP26B1 TSPO HSD17B1 CRYM PLB1 CHST8 MED1 LOC100626199 ECE2
HIF1A CRHBP DHRS9 HTR1A TNF LIPE RAB1A AKR1C2 WNK4 CRY1 DHRS4 MME SLC7A8 FOXD1 ENPEP HFE CYP17A1 RPH3AL SSTR5 SSTR3 SSTR2 ADAM10 ADRA2A ADCY5 MC2R
GIP TNFSF11 CYP46A1 NMB EGR1 ALDH1A1 AKR1D1 CRHR1 MCU C1QTNF1 A0A287B476 PIM3 GJA1 ATP6AP2 G6PC2 FGG AKR1C1 DHRS3 CACNA2D1 SNX19 HSD17B7 SNX4 SCG5 ADH1C NR1H4
HSD17B2 PLA2G6 CLCN2 CYP26A1 TM7SF3 ANPEP GNAQ VIP NOS2 A0A287BB58 CPLX3 SLC8B1 SLC2A2 NEUROD1 RDH13 CHST10 ISL1 LEP ALDOA RETSAT F1RTW1 GALR1 SLC30A8 EFNA5 LRRC8A
ACE P4HB ALDH8A1 AACS HSD17B4 ARNT SIRT4 PRMT3 TP53 ANXA1 GNB3 CCN3 PCSK4 ABCA12 CCL5 NNAT C1QTNF3 GCG ALDH1A3 SNAPIN IRS2 DUOX1 PLA2G3 CAPN10 PCSK1N
CRH LOC100513961 RDH8 HSD17B10 PPP3CB KCNK9 RPE65 TPO IFNG ACE2 SULT1E1 HSD17B8 HSD17B11 CTSK HNF1B NPY RFX6 CYP26C1 KCNJ11 UCN AKR1B1 RFX3 TFR2 CYP1A2 FDX1
SOX11 H6PD KCNQ1 SRI GATA3 ADCYAP1 LOC100512795 SLCO1C1 CTSV FOXO1 REN LOC110259135 GAL NIBAN2 TRPM5 IDE STUB1 FSHR RDH16 KCNB1 ALOX5 ABCC8 ECE1 CHD7 BAIAP3
CRY2 EDN1 PNPLA2 CORIN HNF1A

GO term: regulation of hormone levels
Any process that modulates the levels of hormone within an organism or a tissue. A hormone is any substance formed in very small amounts in one specialized organ or group of cells and carried (sometimes in the bloodstream) to another organ or group of cells in the same organism, upon which it has a specific regulatory action.
Identifier: GO:0010817
Parent terms: is a regulation of biological quality
Child terms with annotated genes: regulation of angiotensin levels in blood (7); hormone transport (35); regulation of hormone metabolic process (18); hormone metabolic process (120); regulation of hormone secretion (118)
